GO term: purine nucleotide metabolic process
Species: Xenopus tropicalis
Database: Gene Ontology annotations
Description: The chemical reactions and pathways involving a purine nucleotide, a compound consisting of nucleoside (a purine base linked to a deoxyribose or ribose sugar) esterified with a phosphate group at either the 3' or 5'-hydroxyl group of the sugar.
Identifier: GO:0006163
Synonyms: purine nucleotide metabolism
Parent terms: is a nucleotide metabolic process; is a purine-containing compound metabolic process
Child terms with annotated genes: purine nucleotide biosynthetic process (99); purine nucleotide catabolic process (45); NADP+ metabolic process (21); purine ribonucleotide metabolic process (126); purine deoxyribonucleotide metabolic process (5); NAD+ metabolic process (25); cyclic purine nucleotide metabolic process (34)
Aspect: biological process
Evidence codes: IBA biological aspect of ancestor; IEA electronic annotation

Genes annotated directly (1):
- fhit (fragile histidine triad): involved in, IBA

Genes annotated directly: acts upstream of or within, IEA (7):
- nt5dc4 (5'-nucleotidase domain containing 4)
- gmpr (guanosine monophosphate reductase)
- rbks (ribokinase)
- nmnat1 (nicotinamide nucleotide adenylyltransferase 1)
- guk1 (guanylate kinase 1)
- gmpr2 (guanosine monophosphate reductase 2)
- nt5c2 (5'-nucleotidase, cytosolic II)

Further genes annotated to more specific terms (174):
rpia, gucy1b2, paics.2, LOC100489435, adsl, nadk2, nme9, ak3, atp5mf, nme2, aldh1l2, atp5f1a, atp6v1al, LOC101732945, nme7, papss1, slc25a13, nmnat2, adcy4, nnt, nppc, gucy2c, nadk, h6pd, pde4c,
aldoc, parg, gucy2dl, fignl1, LOC100492955, ampd3, ampd2, aprtl, ak4, afmid, pkm, kynu, adk, LOC100493823, nudt15, hkdc1l, entpd7, nudt4, ak2, gpd2, atp5pb, gucy1b1, gucy2g, eno3, gck,
hprt1, pde8a, LOC100145149, gpi, nampt, mtnap1, enpp1, ppat, pde4b, prpsap2, ido2, atp5pd, mt-atp6, impdh2, slc25a18, hint1, pfkm, adss1, naprt, hkdc1, ak1, atp5f1c, g6pd, adcy6, sarm1,
adcy9, atp5f1e, mthfd1, gapdh, pgam2, ampd1, aspdh, pgk1, gucy1a1, LOC100490887, npr1, pgls, mdh1, gucy2f, adcy8, nme6, qprt, pde2a, LOC105947067, paics, gucy2d, hk1, nudt12, atp6v1b2, mdh1b,
LOC100485140, atp5mc3, nudt2, atp6v1a, npr2, LOC100496629, atp5mc2, adss2, adcy7, pde4a, atp6v1b1, pgd, pfkp, nadsyn1, pklr, shpk, pde4d, idh1, pde9al, aldob, gart, pgam1, pnp, LOC116407927, nppb,
papss2, slc25a22l, atp5pf, nudt17, idh2, pfas, kmo, bpgm, taldo1, LOC101730829, nme5, rpe, nt5e, atp5mg, atic, ATP6, eno1, mt-atp8, adcy1, hk3, pde9a, gmps, prps1, gfod3, prpsap1,
aldh1l1, ran, dnajc27, nme4, tkt, atp5me, tpi1, atp5po, pde8b, slc25a12, eno4, impdh1, samhd1, prps2, nme3, gucy1a2, atp5f1d, haao, LOC101732477, adcy5, atp5f1b, LOC116408752, aprt, aldoa
